Disease: ectopic pregnancy
Species: Rattus norvegicus
Database: Rat Genome Database disease ontology annotations
Description: A female reproductive system disease characterized by the implantation of the embryo outside the uterine cavity.
Identifier: DOID:0060329
Synonyms: eccyesis; ectopic pregnancies; extrauterine pregnancies; extrauterine pregnancy
Parent terms: is a female reproductive system disease; is a Pregnancy Complications
Evidence codes: ISO sequence orthology

Genes annotated directly (1):
- Crisp3 (cysteine-rich secretory protein 3): ISO from CTD PMID:19282327
